Organism: Mus musculus
Source: Enrichr library MGI Mammalian Phenotype 2017
Set type: genes associated with a phenotype

Genes (21):
- Cebpe (CCAAT/enhancer binding protein epsilon)
- Ctnnb1 (catenin beta 1)
- Dsg3 (desmoglein 3)
- Dst (dystonin)
- Eda (ectodysplasin-A)
- Fas (Fas cell surface death receptor)
- Fes (Fes proto-oncogene, tyrosine kinase)
- Fign (fidgetin)
- Foxp3 (forkhead box P3)
- Il6st (interleukin 6 signal transducer)
- Itgb2 (integrin beta 2)
- Nfkbiz (nuclear factor of kappa light polypeptide gene enhancer in B cells inhibitor, zeta)
- Plg (plasminogen)
- Rad23b (RAD23 homolog B, nucleotide excision repair protein)
- Zfp36 (zinc finger protein 36)
- Sftpc (surfactant associated protein C)
- Slc33a1 (solute carrier family 33 (acetyl-CoA transporter), member 1)
- Snai2 (snail family zinc finger 2)
- Syne1 (spectrin repeat containing, nuclear envelope 1)
- Tgfb1 (transforming growth factor, beta 1)
- Trp73 (transformation related protein 73)

Gene set: MP:0001852 conjunctivitis
